Vitamin E metabolism
Homo sapiens, EHMN, ConsensusPathDB

Genes (43):
ACAA2, ACOT1, ACOT2, ACOT6, ACOT7, ACOX1, AMACR, BAAT, CYP4F2, CYP4F22, CYP4F3, ECHS1, EHHADH, HADH, HADHA, HADHB, HSD17B10, HSD17B4, NUP107, NUP133, NUP153, NUP155, NUP160, NUP188, NUP205,
NUP210, NUP210L, NUP214, NUP35, NUP37, NUP42, NUP43, NUP50, NUP54, NUP58, NUP62, NUP62CL, NUP85, NUP88, NUP93, NUP98, RANBP2, SLC16A1
